Organism: Homo sapiens
Source: Harmonizome dataset HMDB Metabolites of Enzymes
Set type: metabolite
Association: protein-metabolite associations by manual literature curation
Measurement: association by literature curation

Genes (34):
APOA1 APOA4 APOA5 APOB APOC3 APOE CD36 CEL CES1 CETP CPT1A CPT1B CPT2 DGAT1 DGAT2 LIPA LIPC LIPE LIPF LIPG LPL MGLL MOGAT1 MOGAT2 MOGAT3
MTTP P4HB PLB1 PNLIP PNLIPRP1 PNLIPRP2 PNPLA3 PNPLA4 SLC27A1

Gene set: TG(18:1(9Z)/20:2n6/20:3(5Z,8Z,11Z))
Link: http://www.hmdb.ca/metabolites/HMDB50043
